# GOBP_NEGATIVE_REGULATION_OF_PROTEIN_LOCALIZATION

Organism: Mus musculus
Source: MSigDB 2026.2.Mm, GO biological process

negative regulation of protein localization

Members (267):
Irs1, Mtnr1a, Ndufaf2, Sirt4, Otud7b, Dnaja1, Actn2, Tmem59, Tbc1d1, Nos1, Aurkb, Ngdn, Nol3, Rhbdf1, Lats1, Pkig, Dclk2, Vcp, Snx12, Lats2, Siah3, Ucp2, Mtnr1b, Rragc, Adipoq,
Mfhas1, Pid1, Ei24, Nmu, Abcc8, Tax1bp3, Erp29, Pde1c, Lrrc15, Ywhaz, Mup1, Hectd1, Mup3, Prkn, Prkaa1, Nr1h3, Lyplal1, Macroh2a1, Akt1, Cltc, Irgm1, Gdi2, Apoe, Cabp1, Pkia,
Mtor, Epha5, Cdk2, Rock2, Jak2, Commd1, Mup11, Leprot, Tmed2, Gpm6b, Bag4, Mcoln1, Rest, Mest, Uts2, Ppp3ca, Abi3, Ppp3cb, Map4k4, Ilrun, Wnk3, Foxo1, Hsph1, Ctnna1, Eny2,
Ubxn2b, Ywhae, Ankrd13a, Nmur1, Rsad2, Park7, Abhd17a, Tmbim1, Anxa1, Kcnq1, Sergef, Ppm1f, Srebf1, Snx33, Yod1, Kcnj11, Picalm, Psmd9, Trp53inp2, Trim29, Sin3a, Ccn3, Tmem98, Il12b, Gbp4,
Arf6, Csprs, Inhbb, Snx3, Csk, Frmd4a, Fkbp1b, Drd4, Plk2, Chp1, Lypd1, Mrap, Astn2, Lypla1, Ifnb1, Spi1, Adtrp, Cops9, Derl2, Tgfb1, Midn, Hdac1, Crhr2, Srcin1, Npff,
Maged1, Naca, Svip, Cdkn2a, Igtp, Bcl2l1, Flcn, Fbxo4, F2r, Sp100, Rab23, Idh2, Cd36, Wnk4, Il12a, Madd, Ttbk2, Derl3, Cdk9, Neo1, Ube2j1, Rptor, Adra2a, Prkaca, Txn1,
Pfkl, Sumo1, App, Fermt1, Drd3, Sirt6, Lzts2, Wwp2, Pde8b, Fam76b, Trim40, Fzd9, Pias4, Ptpn11, Dclk1, Idua, Sfn, Abhd17b, Aldh7a1, Drd2, Akap1, Tgs1, Rab11fip3, 4930550C14Rik, Ghsr,
Klf7, Nf1, Lrrk2, Vps35, Btf3, Ufm1, Mark3, Apod, Kcnb1, Sirt1, Cdh1, Ube2g2, Oprm1, Ppp2r5a, Angpt1, Bard1, Ripor2, Hdac3, Erlec1, Nfkbia, Vsnl1, Fam3d, Numb, Nedd4l, Pde3b,
Rangap1, Rab11fip5, Hnf4a, Dph3, Hadh, Il1b, Jagn1, Inpp5e, Pim3, Ift27, Polr1a, Mup5, Cldn18, Rhbdf2, Kcnj6, Ubac2, Chga, Gsk3b, Ppfia1, Ptpmt1, Cdk5, Mup2, Ptger3, Gopc, Rab11fip1,
Mrap2, Nsfl1c, Os9, Wnk1, Rhoq, Pde4c, Abhd17c, Rnf4, Ins1, Mdfic, Dab2, Dclk3, Ap2m1, Cyp51, Irgm2, Ndfip2, Grk2, Ghrl, Map1a, Lztfl1, Gnaz, Fnip1, Gnao1, Nin, Acvr1c,
Sytl4, Sapcd2, Ndfip1, Cd200, Syt4, Mapt, Stxbp5l, Srrm3, Mup4, Bag3, Ins2, Ywhab, Anxa5, Hmgcr, Pkdcc, Arrb1, Gripap1

Exact source: GO:1903828
